positive regulation of endothelial cell migration
Homo sapiens, Harmonizome dataset GO Biological Process Annotations 2015

Any process that increases the rate, frequency, or extent of the orderly movement of an endothelial cell into the extracellular matrix to form an endothelium. (Gene Ontology, GO_0010595)

Link: http://amigo.geneontology.org/amigo/term/GO:0010595
Set type: biological process

Genes (58):
- FGF2 (fibroblast growth factor 2)
- AKT1 (AKT serine/threonine kinase 1)
- TGFB1 (transforming growth factor beta 1)
- BCAS3 (BCAS3 microtubule associated cell migration factor)
- GATA3 (GATA binding protein 3)
- FLT4 (fms related receptor tyrosine kinase 4)
- NRP2 (neuropilin 2)
- VEGFA (vascular endothelial growth factor A)
- SCARB1 (scavenger receptor class B member 1)
- WNT5A (Wnt family member 5A)
- HDAC7 (histone deacetylase 7)
- NRP1 (neuropilin 1)
- CRIPTO (cripto, EGF-CFC family member)
- ANGPT1 (angiopoietin 1)
- PRKD2 (protein kinase D2)
- HSPB1 (heat shock protein family B (small) member 1)
- FGF16 (fibroblast growth factor 16)
- PTK2B (protein tyrosine kinase 2 beta)
- KDR (kinase insert domain receptor)
- WNT7A (Wnt family member 7A)
- MAPK14 (mitogen-activated protein kinase 14)
- ITGB3 (integrin subunit beta 3)
- ETS1 (ETS proto-oncogene 1, transcription factor)
- PRKCA (protein kinase C alpha)
- PLCG1 (phospholipase C gamma 1)
- TEK (TEK receptor tyrosine kinase)
- PRKD1 (protein kinase D1)
- AMOTL1 (angiomotin like 1)
- ANGPT4 (angiopoietin 4)
- ANXA3 (annexin A3)
- SPARC (secreted protein acidic and cysteine rich)
- AGT (angiotensinogen)
- THBS1 (thrombospondin 1)
- MET (MET proto-oncogene, receptor tyrosine kinase)
- BMPR2 (bone morphogenetic protein receptor type 2)
- CIB1 (calcium and integrin binding 1)
- ITGB1BP1 (integrin subunit beta 1 binding protein 1)
- BCAR1 (BCAR1 scaffold protein, Cas family member)
- PROX1 (prospero homeobox 1)
- PTGS2 (prostaglandin-endoperoxide synthase 2)
- ALOX12 (arachidonate 12-lipoxygenase, 12S type)
- SASH1 (SAM and SH3 domain containing 1)
- AAMP (angio associated migratory cell protein)
- EDN1 (endothelin 1)
- SEMA5A (semaphorin 5A)
- FGF18 (fibroblast growth factor 18)
- VEGFC (vascular endothelial growth factor C)
- SRPX2 (sushi repeat containing protein X-linked 2)
- PDGFB (platelet derived growth factor subunit B)
- FOXC2 (forkhead box C2)
- CCBE1 (collagen and calcium binding EGF domains 1)
- PDCD6 (programmed cell death 6)
- HDAC9 (histone deacetylase 9)
- ZNF580 (zinc finger protein 580)
- BMP4 (bone morphogenetic protein 4)
- FOXP1 (forkhead box P1)
- ADGRA2 (adhesion G protein-coupled receptor A2)
- GPLD1 (glycosylphosphatidylinositol specific phospholipase D1)
